# peptidyl-methionine modification (GO:0018206)

Organism: Mus musculus
Source: miEAA, GO Annotations indirect mature

microRNAs (9):
- mmu-miR-193b-3p
- mmu-miR-1903
- mmu-miR-193a-3p
- mmu-miR-467f
- mmu-miR-1941-5p
- mmu-miR-669m-3p
- mmu-miR-3969
- mmu-miR-466f-3p
- mmu-miR-136-5p
